STAT5B (signal transducer and activator of transcription 5B)
Homo sapiens, ChEA3 tissue library, liver

Content: genes co-expressed with the factor in samples of this tissue

Co-expressed genes (300):
STAT5A, KIF26A, POLA1, NUP160, CENPF, ADCY7, BLM, PRC1, MCM2, EXO1, EZH1, SMC1A, SMC4, DHFR, GART, KNTC1, FANCI, RFWD3, KIF11, DTL, TMPO, FIGNL1, EHBP1L1, NCAPD2, LMNB1,
NCAPH, RRM1, FOLR1, KIF15, CTC-295J13.3, TFDP2, BRCA1, WNT10B, ASPM, KIF14, SMC2, NCAPD3, POLQ, KCNJ18, NUSAP1, POLA2, CIP2A, HMMR, NDC80, MCM7, KNL1, SRSF1, CHST11, CCN5, RACGAP1,
TIMELESS, FANCB, TICRR, MRE11, ORC1, MPHOSPH9, CKAP5, CEP295, MCM8, PASD1, OR2Z1, MKI67, RBL1, CDCA2, ZCCHC8, U2SURP, GAD1, TRIP13, NCAPG2, LBR, RAPGEF2, MASTL, ALPL, AC016717.1, UBAC1,
TPX2, GIPC3, BEGAIN, OR51B4, FOXN1, EEIG2, ARHGAP11A, KIF23, NYAP2, MFHAS1, PMCH, HMX3, ICE1, EZH2, POLE, CCDC14, DHX9, AUNIP, CCP110, BUB1, HASPIN, SPMAP2, PIWIL3, EPB41, ESPL1,
KIF18A, TOP2A, XPO1, REV1, RP11-564D11.3, RFC5, SPINK13, PLK4, HMGB2, NCAPG, ESCO2, ART1, ERI1, EIF4B, INCENP, SHCBP1, USP24, BRIP1, EIF2S3, STIL, HLTF, MCM10, FAM78A, CDC7, CIT,
SLF1, CTD-2228K2.2, RP11-831F12.3, KIF20A, ANP32E, RBM27, NEMP1, CENPE, CPOX, TOPBP1, TTF2, YOD1, KIF20B, FUBP1, BUB1B, MCM4, ITGA4, NSD2, PAXIP1, SLC25A37, SMCHD1, HNRNPA1P38, SPN, TEX36, CDC25A,
SLC16A6, TAL1, NDC1, SPINK5, FBXO5, ANKRD61, USP15, RHAG, HORMAD1, ANLN, PTPN7, FNBP1, RP11-401N16.2, ADD2, ICAM4, SPTB, ZGRF1, LYL1, DLGAP5, LMO2, CHAF1A, WDR76, RP1-258N20.3, DCLRE1B, CLCN4,
LIN9, SLC43A3, KLF1, SLC7A5P1, AGTPBP1, SMC3, UBTF, AC243687.1, ERMAP, RP11-575G13.2, CDKN2C, SERBP1, KCNH2, SPDL1, C11orf21, ALPI, TAF4B, DEPDC1, CLPTM1L, CKAP2L, PDZD4, BRCA2, ERCC6L, NKD2, SPTA1,
SUZ12, SASS6, DNA2, KMT5A, SF3B3, DBF4B, RP11-381E24.1, XK, PRR11, ABCB10, CREBZF, MIS18BP1, CSF2RB, GYPA, HBG2, ARHGAP19, NUF2, GYPE, USP1, E2F8, NUP133, ANAPC1, KLF13, SSRP1, CD55,
ANK1, RP13-228J13.6, CHEK1, ZNF8-ERVK3-1, NRROS, DEK, NUP205, RAD51AP1, TBX1, HOXC11, USP32, HJURP, FEN1, CDC45, SNX18P7, KEL, HPGDS, EIF4EP1, CCNA2, MDN1, DOCK2, RNF182, FANCA, ERFE, GYPC,
HPDL, FECH, GLP2R, TFRC, GYPB, RP11-231P20.5, KIF2C, CRTC3, FANCD2, FAM117A, RPL7A, HEATR1, WDHD1, CEP192, CERKL, SAMSN1, SLC4A1, TTK, RP11-430C7.2, LDB1, MFSD12, RFESD, UHRF1, PHF6, CSE1L,
GPSM2, MYBL2, EEF1A2, MCM5, SEPTIN14P12, ART2P, HNRNPR, GAB3, NASP, RPL7P3, DBF4, H3C4, TBC1D28, H1-3, AC138647.1, CENPI, ALAS2, MLC1, HERC2P2, RPL12, TCHP, AC109631.1, PCNT, TOP2B, CD36
